Disease: Marfanoid Mental Retardation Syndrome, Autosomal
Species: Rattus norvegicus
Database: Rat Genome Database disease ontology annotations
Identifier: DOID:9006754
Synonyms: marfanoid habitus and intellectual disability
Parent terms: is a intellectual disability; is a Marfan syndrome; is a Facies
Evidence codes: ISO sequence orthology

Genes annotated directly (61):
- Ddx3x (DEAD-box helicase 3, X-linked): ISO from ClinVar PMID:25741868
- Fkbp8 (FKBP prolyl isomerase 8): ISO from ClinVar PMID:25741868
- Zbtb18 (zinc finger and BTB domain containing 18): ISO from ClinVar PMID:25741868
- Cers2 (ceramide synthase 2): ISO from ClinVar PMID:25741868
- Cldn11 (claudin 11): ISO from ClinVar PMID:25741868
- Tpcn2 (two pore segment channel 2): ISO from ClinVar PMID:25741868
- Wscd2 (WSC domain sialate O sulfotransferase 2): ISO from ClinVar PMID:25741868
- Atxn2l (ataxin 2-like): ISO from ClinVar PMID:25741868
- Ehmt1 (euchromatic histone lysine methyltransferase 1): ISO from ClinVar PMID:25741868
- Dscaml1 (DS cell adhesion molecule-like 1): ISO from ClinVar PMID:25741868
- Mtrex (Mtr4 exosome RNA helicase): ISO from ClinVar PMID:25741868
- Emilin3 (elastin microfibril interfacer 3): ISO from ClinVar PMID:25741868
- Bcl11a (BCL11 transcription factor A): ISO from ClinVar PMID:25741868
- Asxl3 (ASXL transcriptional regulator 3): ISO from ClinVar PMID:25741868
- Gabra1 (gamma-aminobutyric acid type A receptor subunit alpha 1): ISO from ClinVar PMID:18414213
- Pnpla6 (patatin like domain 6, lysophospholipase): ISO from ClinVar PMID:25741868
- Chd8 (chromodomain helicase DNA binding protein 8): ISO from ClinVar PMID:25741868
- Cdh5 (cadherin 5): ISO from ClinVar PMID:25741868
- Ranbp10 (RAN binding protein 10): ISO from ClinVar PMID:25741868
- Nf2 (NF2, moesin-ezrin-radixin like (MERLIN) tumor suppressor): ISO from ClinVar PMID:25741868
- Chd3 (chromodomain helicase DNA binding protein 3): ISO from ClinVar PMID:25741868
- Crebbp (CREB binding lysine acetyltransferase): ISO from ClinVar PMID:25741868
- Col6a3 (collagen type VI alpha 3 chain): ISO from ClinVar PMID:25741868
- B3glct (beta 3-glucosyltransferase): ISO from ClinVar PMID:25741868
- Amfr (autocrine motility factor receptor): ISO from ClinVar PMID:25741868
- Atp1a1 (ATPase Na+/K+ transporting subunit alpha 1): ISO from ClinVar PMID:25741868
- Ralgapb (Ral GTPase activating protein non-catalytic subunit beta): ISO from ClinVar PMID:25741868
- Nfix (nuclear factor I X): ISO from ClinVar PMID:25741868
- Scn2a (sodium voltage-gated channel alpha subunit 2): ISO from ClinVar PMID:25741868
- Dlg4 (discs large MAGUK scaffold protein 4): ISO from ClinVar PMID:25741868
- Begain (brain-enriched guanylate kinase-associated): ISO from ClinVar PMID:25741868
- Cit (citron rho-interacting serine/threonine kinase): ISO from ClinVar PMID:25741868
- Tapbpl (TAP binding protein-like): ISO from ClinVar PMID:25741868
- Tbr1 (T-box brain transcription factor 1): ISO from ClinVar PMID:25741868
- Cnp (2',3'-cyclic nucleotide 3' phosphodiesterase): ISO from ClinVar PMID:25741868
- Arid1b (AT-rich interaction domain 1B): ISO from ClinVar PMID:25533962
- Taf1 (TATA-box binding protein associated factor 1): ISO from ClinVar PMID:25741868
- Sidt1 (SID1 transmembrane family, member 1): ISO from ClinVar PMID:25741868
- Kcnb1 (potassium voltage-gated channel subfamily B member 1): ISO from ClinVar PMID:25741868
- Zeb2 (zinc finger E-box binding homeobox 2): ISO from ClinVar PMID:25741868
- Nfib (nuclear factor I/B): ISO from ClinVar PMID:25741868
- Dsp (desmoplakin): ISO from ClinVar PMID:25741868
- Zbtb20 (zinc finger and BTB domain containing 20): ISO from ClinVar PMID:25741868
- Spag9 (sperm associated antigen 9): ISO from ClinVar PMID:25741868
- Slc6a1 (solute carrier family 6 member 1): ISO from ClinVar PMID:25741868
- Cic (capicua transcriptional repressor): ISO from ClinVar PMID:25741868
- Glt8d2 (glycosyltransferase 8 domain containing 2): ISO from ClinVar PMID:25741868
- Picalm (phosphatidylinositol binding clathrin assembly protein): ISO from ClinVar PMID:25741868
- Apob (apolipoprotein B): ISO from ClinVar PMID:25741868
- Dkk3 (dickkopf WNT signaling pathway inhibitor 3): ISO from ClinVar PMID:25741868
- Stk11 (serine/threonine kinase 11): ISO from ClinVar PMID:25741868
- Arid1a (AT-rich interaction domain 1A): ISO from ClinVar PMID:25741868
- Fbn2 (fibrillin 2): ISO from ClinVar PMID:25741868
- Med13l (mediator complex subunit 13L): ISO from ClinVar PMID:25741868
- Ntmt2 (N-terminal Xaa-Pro-Lys N-methyltransferase 2): ISO from ClinVar PMID:25741868
- Sack1h (scaffolding CK1 anchoring protein H): ISO from ClinVar PMID:25741868
- Nup205 (nucleoporin 205): ISO from ClinVar PMID:25741868
- Pkd1l2 (polycystin 1 like 2): ISO from ClinVar PMID:25741868
- Zbtb46 (zinc finger and BTB domain containing 46): ISO from ClinVar PMID:25741868
- Neu3 (neuraminidase 3): ISO from ClinVar PMID:25741868
- Nkap (NFKB activating protein): ISO PMID:31587868
